Organism: Homo sapiens
Source: Probes & Drugs

Targets (22):
- ADRA2A (adrenoceptor alpha 2A): cellular pActivity 5.55
- ADRA2B (adrenoceptor alpha 2B): biochemical pActivity 4.54
- ADRA2C (adrenoceptor alpha 2C): biochemical pActivity 5.68
- ADRB2 (adrenoceptor beta 2): biochemical pActivity 4.7
- AMPC: biochemical pActivity 4.2
- CHRM1 (cholinergic receptor muscarinic 1): biochemical pActivity 5.96
- CHRM3 (cholinergic receptor muscarinic 3): biochemical pActivity 6.22
- CHRM5 (cholinergic receptor muscarinic 5): antagonist
- CYP2D6 (cytochrome P450 family 2 subfamily D member 6 (gene/pseudogene)): biochemical pActivity 7.6
- CYP3A4 (cytochrome P450 family 3 subfamily A member 4): biochemical pActivity 6.1
- DRD2 (dopamine receptor D2): biochemical pActivity 4.68
- DRD3 (dopamine receptor D3): biochemical pActivity 4.92
- HRH3 (histamine receptor H3): biochemical pActivity 4.8
- HTR1A (5-hydroxytryptamine receptor 1A): cellular pActivity 4.96
- HTR2A (5-hydroxytryptamine receptor 2A): cellular pActivity 4.62
- KCNH2 (potassium voltage-gated channel subfamily H member 2): biochemical pActivity 6.02
- LMNA (lamin A/C): biochemical pActivity 6.3
- OPRK1 (opioid receptor kappa 1): biochemical pActivity 5.02
- SLC6A2 (solute carrier family 6 member 2): biochemical pActivity 5.6
- SLC6A3 (solute carrier family 6 member 3): biochemical pActivity 6.16
- SLC6A4 (solute carrier family 6 member 4): biochemical pActivity 6.43
- TSHR (thyroid stimulating hormone receptor): biochemical pActivity 5.1

Compound: MEBEVERINE
